GO term: beta-glucosidase activity
Species: Pseudomonas aeruginosa PAO1
Database: Gene Ontology annotations
Description: Catalysis of the hydrolysis of terminal, non-reducing beta-D-glucose residues with release of beta-D-glucose.
Identifier: GO:0008422
Synonyms: beta-D-glucosidase activity; beta-glucoside glucohydrolase activity
Parent terms: is a glucosidase activity
Aspect: molecular function
Evidence codes: IBA biological aspect of ancestor; IEA electronic annotation

Genes annotated directly (1):
- bglX (beta-glucosidase): enables, IEA; IBA
